# PMC3814314 F5

Organism: Homo sapiens
Source: Enrichr library PFOCR Pathways 2023
Set type: genes read from a pathway figure of a published paper
Resource: https://pfocr.wikipathways.org/

Genes (16):
- APC (APC regulator of Wnt signaling pathway)
- BCL9 (BCL9 transcription coactivator)
- DKK1 (dickkopf Wnt signaling pathway inhibitor 1)
- GSC (goosecoid homeobox)
- LRP1 (LDL receptor related protein 1)
- MB (myoglobin)
- NKX2-5 (NK2 homeobox 5)
- NLK (nemo like kinase)
- NODAL (nodal growth differentiation factor)
- PITX2 (paired like homeodomain 2)
- SFRP1 (secreted frizzled related protein 1)
- SKI (SKI proto-oncogene)
- SMAD4 (SMAD family member 4)
- SMAD7 (SMAD family member 7)
- SRC (SRC proto-oncogene, non-receptor tyrosine kinase)
- TLK2 (tousled like kinase 2)

Study: PMC3814314
